# pre-miRNA binding (GO:0070883)

Organism: Homo sapiens
Source: miEAA, GO Annotations indirect mature

microRNAs (238):
hsa-miR-519c-3p, hsa-miR-195-5p, hsa-miR-302c-5p, hsa-miR-4684-5p, hsa-miR-3190-3p, hsa-miR-1184, hsa-miR-548x-5p, hsa-miR-548j-3p, hsa-miR-744-5p, hsa-miR-221-3p, hsa-miR-5696, hsa-miR-4662b, hsa-miR-586, hsa-miR-4430, hsa-miR-548f-5p, hsa-miR-8069, hsa-miR-548az-5p, hsa-miR-615-3p, hsa-miR-1301-5p, hsa-miR-6845-3p, hsa-miR-483-3p, hsa-miR-212-3p, hsa-miR-519d-3p, hsa-miR-513a-3p, hsa-miR-3155a,
hsa-miR-3666, hsa-miR-4426, hsa-miR-192-5p, hsa-miR-425-5p, hsa-miR-4451, hsa-miR-6856-3p, hsa-miR-124-3p, hsa-miR-125b-5p, hsa-miR-2115-3p, hsa-miR-152-3p, hsa-miR-4753-5p, hsa-miR-6502-5p, hsa-let-7e-5p, hsa-miR-3928-3p, hsa-miR-4446-5p, hsa-miR-548ah-3p, hsa-miR-3652, hsa-miR-4775, hsa-miR-6809-3p, hsa-miR-513c-3p, hsa-miR-548c-3p, hsa-miR-1250-5p, hsa-miR-3675-3p, hsa-miR-4696, hsa-miR-6800-5p,
hsa-miR-330-3p, hsa-miR-548x-3p, hsa-miR-6499-3p, hsa-miR-4657, hsa-miR-6736-3p, hsa-miR-15b-5p, hsa-miR-202-5p, hsa-miR-5582-3p, hsa-miR-451b, hsa-miR-548aq-3p, hsa-miR-107, hsa-miR-6715b-3p, hsa-miR-497-5p, hsa-let-7c-5p, hsa-miR-484, hsa-miR-31-3p, hsa-miR-5047, hsa-miR-548am-3p, hsa-miR-3135b, hsa-miR-425-3p, hsa-miR-26b-5p, hsa-miR-4645-5p, hsa-miR-374a-5p, hsa-miR-335-5p, hsa-let-7b-5p,
hsa-miR-128-3p, hsa-miR-153-5p, hsa-miR-4768-5p, hsa-miR-323a-3p, hsa-miR-579-3p, hsa-miR-301a-3p, hsa-miR-4738-3p, hsa-miR-4650-3p, hsa-miR-6787-3p, hsa-miR-101-3p, hsa-miR-3613-3p, hsa-miR-18a-5p, hsa-miR-205-5p, hsa-miR-19a-3p, hsa-miR-1304-3p, hsa-miR-325, hsa-miR-143-5p, hsa-miR-130a-3p, hsa-miR-4729, hsa-miR-500a-3p, hsa-miR-3606-3p, hsa-miR-6838-5p, hsa-miR-154-5p, hsa-miR-548t-5p, hsa-miR-411-5p,
hsa-miR-219b-3p, hsa-miR-339-5p, hsa-miR-1468-3p, hsa-miR-548g-3p, hsa-miR-1263, hsa-miR-92b-3p, hsa-miR-548aw, hsa-miR-376a-5p, hsa-miR-3922-5p, hsa-miR-200a-3p, hsa-miR-181b-5p, hsa-miR-664b-3p, hsa-miR-181d-5p, hsa-miR-29c-3p, hsa-miR-374b-5p, hsa-miR-15a-3p, hsa-miR-1260b, hsa-miR-5008-3p, hsa-miR-382-5p, hsa-miR-548g-5p, hsa-miR-4671-5p, hsa-miR-504-3p, hsa-miR-222-3p, hsa-miR-324-5p, hsa-miR-4760-3p,
hsa-miR-6822-3p, hsa-miR-4282, hsa-miR-20b-5p, hsa-miR-3919, hsa-miR-5700, hsa-miR-20a-5p, hsa-let-7a-3p, hsa-miR-6890-3p, hsa-miR-5011-5p, hsa-miR-498-5p, hsa-miR-149-5p, hsa-miR-4423-5p, hsa-miR-4660, hsa-miR-6794-3p, hsa-miR-6737-3p, hsa-miR-148b-3p, hsa-miR-1277-5p, hsa-miR-664a-3p, hsa-miR-6833-3p, hsa-miR-4491, hsa-miR-4418, hsa-miR-216a-5p, hsa-miR-106a-5p, hsa-miR-552-5p, hsa-miR-218-5p,
hsa-let-7d-5p, hsa-miR-148a-3p, hsa-miR-6089, hsa-miR-526b-3p, hsa-miR-377-5p, hsa-miR-4705, hsa-miR-454-3p, hsa-miR-6833-5p, hsa-miR-548aj-5p, hsa-miR-3529-5p, hsa-miR-455-5p, hsa-miR-296-3p, hsa-miR-93-5p, hsa-miR-203a-3p, hsa-miR-16-5p, hsa-miR-4647, hsa-miR-2054, hsa-miR-1301-3p, hsa-miR-577, hsa-miR-582-5p, hsa-miR-3120-3p, hsa-miR-548ae-3p, hsa-miR-944, hsa-miR-4295, hsa-miR-132-3p,
hsa-miR-181a-5p, hsa-miR-122-5p, hsa-miR-98-5p, hsa-miR-215-5p, hsa-miR-519a-3p, hsa-miR-6124, hsa-miR-5579-5p, hsa-miR-197-3p, hsa-miR-29a-3p, hsa-miR-21-5p, hsa-miR-519b-3p, hsa-miR-4524b-3p, hsa-miR-3155b, hsa-let-7a-5p, hsa-miR-103a-3p, hsa-miR-5580-3p, hsa-miR-125a-5p, hsa-miR-424-5p, hsa-miR-877-3p, hsa-miR-186-5p, hsa-miR-9-5p, hsa-miR-3123, hsa-miR-744-3p, hsa-miR-379-5p, hsa-miR-628-3p,
hsa-miR-153-3p, hsa-miR-6873-3p, hsa-miR-509-5p, hsa-miR-7157-3p, hsa-miR-190a-3p, hsa-miR-548at-5p, hsa-miR-1245b-3p, hsa-miR-19b-3p, hsa-miR-302f, hsa-miR-5698, hsa-miR-1250-3p, hsa-miR-3148, hsa-miR-194-5p, hsa-miR-581, hsa-miR-181c-5p, hsa-miR-22-5p, hsa-miR-130b-3p, hsa-miR-15a-5p, hsa-miR-6771-3p, hsa-miR-5683, hsa-miR-370-3p, hsa-miR-30a-5p, hsa-miR-6501-5p, hsa-miR-510-3p, hsa-miR-301b-3p,
hsa-miR-6889-3p, hsa-miR-5701, hsa-miR-7112-5p, hsa-miR-106a-3p, hsa-miR-5008-5p, hsa-miR-548aj-3p, hsa-miR-106b-5p, hsa-miR-8067, hsa-miR-590-3p, hsa-miR-17-5p, hsa-miR-509-3-5p, hsa-miR-320a-3p, hsa-miR-4673
